Organism: Homo sapiens
Source: Harmonizome dataset Klijn et al., Nat. Biotechnol., 2015 Cell Line Gene Expression Profiles
Set type: cell line
Association: gene-cell line associations by differential expression of gene across cell lines
Measurement: gene expression by RNA-seq

High expression (749):
IFIT1 ZNF169 E2F8 TSPOAP1-AS1 OSBP TXNRD3 HERC6 ADD3 SUPT4H1 MX1 ISG15 SRPK1 STAB2 PIGY MT1F PARP9 PDZD8 DCAF11 GAS6-AS1 HMGCR IFIT3 MT1E EIF2AK2 SUCLG1 PANK1
CCNO TRABD2A CYB5D1 AGL DDAH1 SMPDL3B MX2 PDE12 VMA22 LINC01011 CASK STOX1 EFCAB14-AS1 USP18 CASP6 ZFP62 IFITM1 SLC12A2 IFI27 EFCAB14 RIGI CLOCK IRF7 ARRDC4 CES3
TNFSF13 TACR2 MLEC SHROOM3 CEL CYP4V2 IFI6 PWWP2A DNAH6 PAPSS2 TMEM144 GPD1 SELENBP1 SIAE IFIT5 HSPA8 HDHD3 CCDC186 LRP4 PCCB IFIT2 AGMAT DTX3L TNFSF12-TNFSF13 XPNPEP3
ABHD13 DFFB DHX58 PREP KLHL8 MAOA OAS1 MIR4453HG GLS2 PARP14 OASL RPS9 CCNI2 MIER1 TMT1B SUCLG2 DNAJC16 RCC1 SC5D LCOR MKRN2OS NUP54 LRP4-AS1 CEP43 STAT1
PNPT1 NODAL TRPM7 SLC30A5 EPHB2 ACADS ALDH18A1 PTBP3 MAD2L1 SLC1A1 STX3 LINC00235 CEPT1 STXBP3 GLOD4 CPT2 PI4K2B TMEM253 CLYBL NRARP OAS3 BSG MYO5B ATP5F1B ARHGAP32
RPS4X DNAI4 TCF7 TMEM141 LYG1 CAGE1 SGMS2 HERC5 NSMCE4A MT-TS1 GPBP1L1 PAXIP1-DT PITHD1 BLOC1S2 SEC23B AXDND1 HMGCS1 TRPM4 ABITRAM APOL6 FBXO31 ARSD METAP1 STING1 ZNF823
TMC2 DLAT PYM1 CMPK1 TBC1D4 GUCY2C SPTBN5 ALDH1B1 NIPAL1 TAF7 ANAPC4 HOOK1 LRRC75A INSIG1 TUG1 WDR82 FZD5 IMP3 IVD TRAPPC11 SERPINB6 PLEKHH1 OGFOD1 KCNJ13 ACVR1C
LPCAT3 PSME2 LOC100506596 ALDH7A1 TCAIM SLC7A8 MRPL16 SURF6 HSD17B12 CD46 CCNG1 SEMA4G MAT2B PGAP1 ATP8B1 SLC18A2 BTNL9 SNHG19 LGALS3 SLC23A1 DHRS4-AS1 KDM5C CXorf38 UQCRC1 TSC22D1
RNPEP CYB5A PPARA ZIC2 PPM1H TMEM62 SNORC MINK1 EEF2 CALML4 ZCCHC2 UNC119B ZW10 CCDC47 DHRS4L2 LINC00324 ALG13 STARD4 MINPP1 RTL10 RPIA PLSCR1 MAP2K6 SNHG8 LGALS9
OGFRP1 PLCH1 CMAS LANCL1 STK38L PLPBP EBP PARD6G-AS1 CDK10 DEPDC5 ZNF232 F2RL1 EPHA10 THRA GBA2 SBSPON SAMHD1 NAA80 ATP5F1A HIPK3 TMEM170A SLC71A2 FAM151A FASTKD1 FSAF1
SATB2 MUC3B ZNF440 RBM15B CDHR5 DENND4C CTC1 GLMN CLCN3 DCAF1 WDR12 SLC29A1 ERN2 AFG3L2 BATF2 TRIM21 TTC19 GOLM1 BRI3BP PNP EPB41L4B LAP3 FCGBP ADD3-AS1 COX7C
ZNF18 G3BP1 OAT SLC39A8 THNSL1 EPS8 RPL22L1 PRR15L PTPN18 RNF138P1 OVGP1 ARHGEF10L TIGD4 SH3BGRL2 RUNDC3B CDCA7 THUMPD1 ACSS2 IFITM3 CPS1 VIPR1 NYNRIN NECTIN3 ACVR2A XPNPEP1
TUBGCP5 DUSP16 HSD17B4 UBA1 IRF9 SLC25A11 EMC3-AS1 MUC3A SNHG3 NAA38 TIGD1 ACTR1B LOC171391 TMEM54 XRCC6 RIBC1 CCNL1 ZNF487 MT1X ZNF69 GCA ASL GPR161 MID1 NLRP1
SMC1A GCAT TRIM14 COX11 GLYCTK NT5DC3 NDUFAB1 ATP5MC3 GORASP1 GOT1 COX7A2 AP5M1 PGGHG RGMB RPL3 IDH1 TTC32 PPA2 SP100 CSTB SMARCA5 ZNF644 PPARGC1B ATP9B PAQR5
TRIM26 RCHY1 QRICH1 OXCT1 PIGL DSG2 GK5 CYP51A1 SLC18B1 MCIDAS LOC284023 GEN1 SCAMP1-AS1 LRPPRC TXLNG KBTBD6 AFAP1-AS1 CMTM4 JPX RNF43 DHRS2 FUT2 CNOT1 SEC16B BECN1
H19 MPPE1 ILF3-DT ZNF596 LCT GALNT12 EPM2AIP1 ZNF235 HACD3 ANKRD17 JAG2 MTMR4 PRPF40A GALNT3 AAMP SMIM19 MPC2 MED28 SLC44A4 HSPA5 C1QBP ABCG5 CFAP69 VTI1A APEH
LEAP2 MYB SORD EPCAM RFK KIF27 ZBTB11 MOB3B IFIH1 PALD1 ANKS6 MSH4 ZNF782 SNORA24 REPS1 RPL26 KAT2A ETHE1 PAXBP1 SCO1 FBXO34 SERAC1 FEM1C HADH TGDS
PRKX EIF4A1 CCDC93 DTX4 KLRA1P MXI1 POFUT3 LOC100506014 ZC3HAV1 CCDC134 SLC39A5 RPL34 GOLIM4 TMEM50A GUF1 MAPKAPK5-AS1 C9orf152 ERLIN1 UBE2F-SCLY MIR4453 NMU FGFBP3 EI24 STARD7 FAT1
HIRA NUCLEOLIN GNL3 ERLIN2 SAMD9 LRIG3 KLHL31 PLS1 AMD1 PEBP1 CLCN5 SLC26A6 TRMU LOC100132272 MGAT4A CASP7 SBNO1 TMEM41B GOSR1 AMN LTK IDI1 TRIM25 CNNM3 GFM1
ZNRF3 SGPP2 RASL11A KITLG ZZZ3 DAZAP2 NDC1 TMEM33 DDX3X CDKN1A FBXO25 PLB1 CXADR RSBN1 ETS2 VPS4B ZDHHC13 ATP2C2 CERS6 HSPD1 STARD5 MLXIPL ATP8A1 GSTM4 BCL2L15
STAMBPL1 ZBED3 ZNF740 DDC ALDH2 LOC143666 P4HTM PCDHB13 SLC25A25-AS1 NDUFA9 DNAH7 SP110 TRIM2 DDX60 NPRL2 RAD54L ANAPC5 ENC1 SLC46A1 GOLPH3L CHCHD4 PARP10 CYSTM1 PGAP3 LY6E
TLDC2 ZNF703 JAG1 TRIM69 SF3B3 TXNIP ELF3 ATG4C MANEAL SRPRB CA12 SENP3-EIF4A1 PNPLA3 C6orf136 PATJ PRKAB1 FGD5-AS1 SP6 G3BP2 FAM131B ZNRD2-DT ABCC6 SLC27A4 SHISA5 LRRC37A4P
AFF1 CLDN7 MAP7D2 SLC25A10 DGAT1 GPR35 AKAP3 TCEA3 KLHL12 NET1 NCBP2AS2 SLC2A4 ATP1B1 LOC93622 SPATA32 PHF5A SH3YL1 MEN1 ETV7 ZNF658 APRG1 LOC100506518 ZFP36L2 SLC67A2 CTSD
NACA PRKCSH ENTPD1 CACNB2 ZNF511 TTF2 FAR1 SSB UNC13B MRPS27 NOX1 NHLRC3 ZDHHC3 DLL4 EXPH5 H2BC15 SPRYD4 PDXDC2P ACAT2 NFIA TMEM87A OAS2 DCTD TGFBR3 ANO9
LOC100505549 CDK16 ACOT11 SARAF SF3B5 DHDDS ZNF518A ERBB2 PUDP NFXL1 SMAGP LOC100129484 PPP4R3B COQ9 H2BC17 BDH1 FAHD2CP MYCL KYAT3 TRIM68 DCP1A CNNM3-DT PHF7 PARS2 PPFIBP2
SLC25A1 MYH7B HSP90AA1 MSL3B TMED6 ITPKA ZKSCAN3 CCT6A3P KLHL9 TPT1 H2AC15 GMCL1 NUP98 LBR SELENOI PHOSPHO2-KLHL23 RBBP4 PEX11A STRAP LOC100506314 SARM1 MRRF NCOA7 GLTPD2 MFSD2A
IVNS1ABP SNHG10 SCLY RPP14 PPM1B ATP5F1C AXIN2 TRIM36 SAMD13 ZMYM1 CMTM6 FGFR3 SMIM3 SPPL3 POLR2A TCF20 IPMK SIL1 ATG5 GIGYF2 SNORD94 ACSL5 TNK1 DRAM2 CCDC175
CD4 ABCD3 H2AC7 AGPAT5 GABPB1-IT1 DHRS4 ST14 GSKIP KLHL23 BTBD2 LOC389831 MRPS18C MYO15B TFRC ELAPOR1 KRTCAP3 TMEM186 MTRFR MTG1 BBS2 SLC25A23 PAQR8 OARD1 ZNF436 LGALS4
CHP1 MOB3C PHRF1 ATXN7L3B PRKRA ABRACL TMEM106C ATE1 EIF2B2 FASTKD2 SSR1 EIF4EBP3 ITGA1 C2orf92 JAGN1 PAK6 RMND1 C5orf24 PIWIL4 NAT10 TMEM161A DUSP18 GSDMB NIPSNAP2 NOP14
LARP1B ECHS1 DHRS4L1 AP4B1 MACROH2A1 SLC23A3 LRRC57 OXSM RASGRF2 DDX60L DBI ZMYND15 C2orf15 HDDC2 RPAIN ACSM3 YTHDF2 PAIP2B FBXO21 SPOUT1 RPS15A EBPL LDAF1 LINC00938

Low expression (756):
PRDX4, TM9SF3, ARL17A, IFT54, UBE3B, NAT14, BAZ1A, RNF169, MNAT1, KIF18A, ZNF846, SLC1A5, DDX41, RGS19, MAPKAP1, TBL1X, CACNA1G, SIX4, MRPL28, ZNF773, LOC100294341, UBE2Q1, MAP7D1, PHOX2A, MEA1,
CEP57, ZNF530, H2BC12, MIR1915HG, MVB12A, RBMS1, QKI, ZNF558, SCN1B, CPPED1, FTO, GLYR1, MYO1F, KLF10, TCEA2, SLC35F5, ARFGAP3, KIRREL3, OSBPL8, C6orf89, BOD1, SESTD1, ZNF512, VEGFB, PARP8,
DNAAF9, FUZ, ARHGEF18, ST3GAL4, COPS8, GAMT, SWAP70, H4C8, MEF2D, ZMYND8, SLC2A12, ZNF512B, SLC13A3, TMEFF1, JAZF1, OAZ2, NUP210L, LOC100127974, SNX17, SCRN1, HSPB1, SNX29, PPP1R18, PLEKHG2, IPO5P1,
ITCH, MRI1, ZNF493, ZNF419, ZBTB46, ALDH16A1, SENP2, PRR11, CEP41, MIR1825, RECQL, MTX1, XRRA1, MECP2, UVRAG, MED12L, NUBPL, EPOR, USP28, SNAP47, ZNF532, PACS1, FUNDC2, SNX24, ELOC,
SIPA1, TRAPPC12, PSMC2, ARHGEF9, TEKT4P2, GTF2IRD2P1, CHD9, RDX, NAIF1, ANXA5, SYNGR1, MIDEAS, OPRL1, PTPRS, HDGFL3, FARSA, KHDC1, TTI1, SYNGR3, CBX6, BNIP3, ZNF827, TRIM46, DYNC1I2, CPSF4L,
SOAT1, ZNF274, CCDC88A, BCORL1, RGS20, FNBP1, SIX1, HNRNPA3P1, UBL5, SLC23A2, NCOA1, MPV17, EPN1, PLIN5, ZNF772, GSEC, DPH3, AGPAT1, PEA15, CERS4, GNAS, SPIRE1, SLC2A4RG, PRKACB, SATB1,
ZMYM3, TMEM185A, GLB1L, PNMA1, SRRM3, RBPMS, WWC3, MEIS3, CLIC4, SMC4, CD22, ST6GAL1, TRIP4, BAG6, RPGRIP1, SEC14L1, CWC27, KLC1, ZFYVE1, CHST11, DVL2, NR1H2, MAP2K2, SFXN1, SEMA6B,
PHF2, GNAI1, FKBP15, HDAC9, ZNF426, GSAP, DUBR, STPG1, PIAS3, L3MBTL1, TCTN2, HAP1, NSMCE1, GMEB2, H4C5, ZNF726, ALKBH6, CTNNA1, PLEKHH2, EXOC4, ISCA2, NR2F1, MARS1, PDGFC, RIPOR3,
HAX1, NR3C1, PTPRM, KLHL5, TXNDC9, SEMA3A, SLC4A3, FAM241A, UNC13A, HLA-J, TMCC2, PLRG1, CCDC50, KIRREL2, PPP1R14B, HCFC2, MEIS1, CCDC137, GRAMD1A, ZNF738, PPP3CA, ZNF680, ADAMTSL4, GNE, RIPOR1,
MTNAP1, BRD2, LGALS1, MAP3K11, NHLRC4, SECISBP2L, YPEL5, RASA4, CDK17, PITPNM1, ORAI1, PLIN3, ACOT1, ZCWPW1, JAK3, KIF26B, COL5A2, MT-TG, GNB5, RASSF2, SDAD1, MGAT5B, DCTN2, GBA1, IFT43,
FXR1, FBXW11, GLCCI1, PTPN13, PHF20L1, CCSER2, DUSP5, RRP15, GNRHR2, SERPINE3, CYTOR, TRIM44, RALGAPB, ITGA5, HCN2, EYS, CNPY4, IL10RB, PPP1CB, DNAJC21, PIP4K2A, ST3GAL1, IDS, GAB3, ATP1A1-AS1,
GTF2IRD1P1, WNK1, FBXL12, KLC3, TIMP2, ACOT2, CCN2, OPN1SW, PLOD2, RIMKLB, WIPF1, INPPL1, SH3BP5L, BMERB1, CYB5R3, PKD1L3, SLC51A, CCDC86, NACAD, TMEM205, ZNF134, MLH1, ANKRD26, ZRANB3, PBX3,
APC2, MARK4, WDR26, SNX2, NGFR, POLR3C, SKIL, DDA1, C1orf56, ARL4D, PHF1, ORAI2, PIK3CD, CELSR1, TMEM131, CRTC2, NUDCD1, ETS1, SPMIP4, ZNF675, MIR4435-2HG, SGCE, IGF2R, ARHGEF25, RBM3,
SHC1, HOMER3, TOGARAM1, MRPL40, ADAMTS7, ADSS2, KCP, DDX27, C10orf88, ATG2B, BRI3, VN1R1, NTN4, RAB31, CEP164, CTSF, PABIR3, ANKRD31, NAGK, C22orf23, TMEM65, SLX1A, FOXC1, FCRLB, SDCBP,
FAF2, KIF17, PRAF2, ZNF561-AS1, P2RX5, DIRAS1, RARA, BCAP29, ZMIZ1, XRCC5, MOSPD1, TSC22D2, MIR423, LINC00957, SLF2, DUSP22, MTND2P28, NKIRAS2, GABARAPL2, ERLEC1, BBS1, DPYD, TSC2, PIGT, KDM5B,
TJAP1, C11orf24, ZCCHC24, CSNK2A2, IFT81, AFG1L, CHST3, CCDC154, CEP126, MCCD1, ST3GAL3, WNT9A, MAP3K12, PIGG, KPTN, STON1-GTF2A1L, CACHD1, SAAL1, PLPPR2, PIGO, ZNF605, ZNF217, DNAH17, SLC22A1, ADM,
KIFC3, SHISA4, TPM4, ATOSB, PRELID3A, MDGA1, PLEKHO1, FAM13B, E2F7, MT-TK, SPATC1L, NRM, NSMCE2, SLC38A12, SREK1IP1, ERAP1, PFDN2, LOC100510710, KTN1, ARL8A, SPAG4, CCM2, PAM, SPRED3, SFSWAP,
DTX3, STON1, ZNF319, PDLIM7, ZC3H7B, USP39, TAF9B, HERPUD2, MEPCE, DNAJC25-GNG10, SNRPN, DNAJB6, GALNT2, TUBB2B, NPAS2, ABL2, NSMCE3, GFOD1, LEPROT, KCNE2, ITGAX, OLFML2A, NCK2, ATF6B, SRGAP2B,
SCMH1, CGAS, ABCB9, BLTP3B, SPCS2, LYST, SCAMP4, SLC25A14, TIAM1, OSTM1, PLA2G4C, PLXND1, C19orf12, PTPRJ, GLDC, ATP11B, EDARADD, RNF121, LOC100132215, OBSL1, CALCOCO1, HIGD1B, BTF3L4, MT-TR, HLA-H,
PABIR2, RAB11FIP5, TAOK1, GRN, MYH11, ATP8B2, LOC642441, CARD6, HECW2, FAM184A, LOC100506083, BTG1, ATP1A1, MED27, CFAP126, ZC3HC1, ORC2, LOC100129104, ADAM19, ZNF91, RBM4B, EIF4G3, ZNF385A, CABLES1, SLC16A1-AS1,
TP53TG5, SKIC3, ENG, STAC2, TRPS1, ATOX1, THADA, PLIN4, LMOD1, CRIP2, LOC100505942, FOXP3, HECTD2, SMUG1, PSEN2, CNN1, EIF3B, GGCX, GADD45B, FRY, CERS1, DNAJC12, GBA1LP, PLEKHG4B, DLGAP4,
NAA20, TBC1D10B, SEC61B, MIR1204, DST, SMYD3, LOC100507156, UFSP2, FARP1, FKRP, RASA4CP, RECK, FBXL18, BRWD3, GNG10, COPZ2, ULK1, FJX1, PPP3CA-DT, NPR3, CHD6, SKIDA1, TMEM59L, RHEB, MT-TH,
CD37, SRGAP2, LBH, TLR6, ZNF85, MYEOV, DSTYK, ELMO2, TUBB4A, HIVEP2, PNMA2, FIP1L1, DZIP3, DBN1, TBC1D5, STARD3, B3GNT7, GJC1, SLC25A12, ZFAT, AAK1, SURF2, MNS1, WDR70, PKD1L2,
HPCAL1, ZNHIT1, KLF12, MRPS24, TUBB3, CAMSAP2, SLC36A4, GPR155, PTPN1, RASGRF1, SEC24C, PPP5C, TMEM140, ZGPAT, CILP2, GOLGA4, JAM3, RIT1, LRRC8A, MBD6, FCHO1, FAM50A, MTCL1, WWC2, COIL,
MSN, ZNF304, MATK, LINC01963, AKAP10, EMP3, COA8, PIP4P2, CHRD, ANKRD34A, BOD1L1, RGL3, TYW2, SMARCA1, GSDME, GDF1, NFKB2, UTP11, BICD2, WASH7P, HOMER2, UBXN2B, AKR1B1, AHCTF1, SSC5D,
TINCR, FYTTD1, POTEKP, PELI3, GALNS, PBX2, RAP1B, TMEM151A, TEX56P, DNM3, CCDC106, GDPD5, TRPV4, RYR1, HEG1, LTB, REEP3, LDLRAD2, DUSP4, LRRN4CL, WAPL, PALM2AKAP2, ARFGEF1, MYL6B, L1CAM,
FKBP5, ATP13A3, PFN2, LOC100507033, GNA12, KIAA1549L, MRAP, TP53RK, OSBPL6, SENP5, CEP112, HGS, MYO5A, IL17RD, TFE3, TMEM14B, NAPEPLD, FBXL2, PRG4, HLA-A, BNIP2, DYRK1B, TEX28, ECI2, TFPI,
MYH9, CDK14, MT-ATP8, NCOA3, NAMPT, IFNGR2, SLAIN2, ZSWIM8-AS1, SNN, DPY19L2P2, UNKL, MAP4K4, MR1, DNAJB5, DARS2, LHB, TKTL1, GBE1, PKD2L2, ZSWIM6, CCDC22, MOSMO, KIFBP, BACE1-AS, PGS1,
HOOK3, MCAM, OAZ3, PXN-AS1, LITAF, B3GAT2, OTUD7B, RTN2, PLCXD1, PRPF6, ZNF200, MAD1L1, SAMD4A, NCOR2, LOXL2, FGD1, GNB4, WNT4, RNF19A, MRC2, NFKBIL1, ZNF853, OTUB1, SNX32, PEPD,
IRAG1, CGNL1, TUBB2A, MIR23AHG, SEPTIN7, RNF115, PCED1B, SH3GLB1, LOC100128105, DEMA1, RPS6KC1, CNIH2, MAP2K4, TXNDC11, FHL1, P3H1, COMMD1, AKR1A1, DPP9-AS1, UCKL1-AS1, PMEPA1, NBEA, CDKN3, SEPTIN5, SPOCK1,
TNS1, SLC2A3, CHN1, RBM20, AVIL, ZNF550

Set: CW-2
A immortal human colon-derived cell line cell that has the characteristics: Colon carcinoma. CEA-positive, nude mouse-transplantable. (Cell Line Ontology, CLO_0050626)
